Small testicle
Homo sapiens, DisGeNET, all sources

UMLS: C0241355
Class: Finding

Score 0.1 to 0.3 (129):
- NR0B1 (nuclear receptor subfamily 0 group B member 1)
- ATRX (ATRX chromatin remodeler)
- AXL (AXL receptor tyrosine kinase)
- BBS1 (Bardet-Biedl syndrome 1)
- CDKN1C (cyclin dependent kinase inhibitor 1C)
- CFTR (CF transmembrane conductance regulator)
- CHRM3 (cholinergic receptor muscarinic 3)
- CYB5A (cytochrome b5 type A)
- CYP11A1 (cytochrome P450 family 11 subfamily A member 1)
- CYP11B1 (cytochrome P450 family 11 subfamily B member 1)
- CYP17A1 (cytochrome P450 family 17 subfamily A member 1)
- DAZ1 (deleted in azoospermia 1)
- DCC (DCC netrin 1 receptor)
- DDB2 (damage specific DNA binding protein 2)
- DKC1 (dyskerin pseudouridine synthase 1)
- DUSP6 (dual specificity phosphatase 6)
- ERCC2 (ERCC excision repair 2, TFIIH core complex helicase subunit)
- ERCC3 (ERCC excision repair 3, TFIIH core complex helicase subunit)
- ERCC4 (ERCC excision repair 4, endonuclease catalytic subunit)
- ERCC5 (ERCC excision repair 5, endonuclease)
- FBN1 (fibrillin 1)
- FGF8 (fibroblast growth factor 8)
- FGFR1 (fibroblast growth factor receptor 1)
- FMR1 (fragile X messenger ribonucleoprotein 1)
- FSHB (follicle stimulating hormone subunit beta)
- NR5A1 (nuclear receptor subfamily 5 group A member 1)
- GATA4 (GATA binding protein 4)
- GLI2 (GLI family zinc finger 2)
- GLI3 (GLI family zinc finger 3)
- GNRH1 (gonadotropin releasing hormone 1)
- GNRHR (gonadotropin releasing hormone receptor)
- HSD3B2 (hydroxy-delta-5-steroid dehydrogenase, 3 beta- and steroid delta-isomerase 2)
- HSPG2 (heparan sulfate proteoglycan 2)
- ANOS1 (anosmin 1)
- KCNJ6 (potassium inwardly rectifying channel subfamily J member 6)
- KISS1 (KiSS-1 metastasis suppressor)
- LEP (leptin)
- LEPR (leptin receptor)
- LHCGR (luteinizing hormone/choriogonadotropin receptor)
- MAP3K1 (mitogen-activated protein kinase kinase kinase 1)
- OTX2 (orthodenticle homeobox 2)
- PMM2 (phosphomannomutase 2)
- POR (cytochrome p450 oxidoreductase)
- POU1F1 (POU class 1 homeobox 1)
- PROP1 (PROP paired-like homeobox 1)
- RBMY1A1 (RNA binding motif protein Y-linked family 1 member A1)
- RPL10 (ribosomal protein L10)
- SOX3 (SRY-box transcription factor 3)
- SOX9 (SRY-box transcription factor 9)
- SOX10 (SRY-box transcription factor 10)
- SRY (sex determining region Y)
- VAMP7 (vesicle associated membrane protein 7)
- TAC3 (tachykinin precursor 3)
- TACR3 (tachykinin receptor 3)
- TAF4B (TATA-box binding protein associated factor 4b)
- MAP3K7 (mitogen-activated protein kinase kinase kinase 7)
- TSPY1 (testis specific protein Y-linked 1)
- WT1 (WT1 transcription factor)
- XPA (XPA, DNA damage recognition and repair factor)
- XPC (XPC complex subunit, DNA damage recognition and repair factor)
- XRCC2 (X-ray repair cross complementing 2)
- ALMS1 (ALMS1 centrosome and basal body associated protein)
- KDM5C (lysine demethylase 5C)
- USP9Y (ubiquitin specific peptidase 9 Y-linked)
- CUL4B (cullin 4B)
- OGT (O-linked N-acetylglucosamine (GlcNAc) transferase)
- DDX3Y (DEAD-box helicase 3 Y-linked)
- HESX1 (HESX homeobox 1)
- FGF17 (fibroblast growth factor 17)
- HS6ST1 (heparan sulfate 6-O-sulfotransferase 1)
- SEMA3E (semaphorin 3E)
- CUL7 (cullin 7)
- SRA1 (steroid receptor RNA activator 1)
- PQBP1 (polyglutamine binding protein 1)
- SEMA3A (semaphorin 3A)
- RAB18 (RAB18, member RAS oncogene family)
- PHF8 (PHD finger protein 8)
- SATB2 (SATB homeobox 2)
- ZFPM2 (zinc finger protein, FOG family member 2)
- FLRT3 (fibronectin leucine rich transmembrane protein 3)
- NSMF (NMDA receptor synaptonuclear signaling and neuronal migration factor)
- TCTN3 (tectonic family member 3)
- PHGDH (phosphoglycerate dehydrogenase)
- SYCP3 (synaptonemal complex protein 3)
- RLIM (ring finger protein, LIM domain interacting)
- MBTPS2 (membrane bound transcription factor peptidase, site 2)
- WWOX (WW domain containing oxidoreductase)
- IL17RD (interleukin 17 receptor D)
- SAMD9 (sterile alpha motif domain containing 9)
- SLC29A3 (solute carrier family 29 member 3)
- SLC39A4 (solute carrier family 39 member 4)
- CHD7 (chromodomain helicase DNA binding protein 7)
- POLR3B (RNA polymerase III subunit B)
- WDR11 (WD repeat domain 11)
- HDAC8 (histone deacetylase 8)
- TEX15 (testis expressed 15, meiosis and synapsis associated)
- TEX14 (testis expressed 14, intercellular bridge forming factor)
- TEX11 (testis expressed 11)
- DAZ3 (deleted in azoospermia 3)
- DAZ2 (deleted in azoospermia 2)
- DAZ4 (deleted in azoospermia 4)
- THOC2 (THO complex subunit 2)
- FANCM (FA complementation group M)
- GBA2 (glucosylceramidase beta 2)
- DMRT3 (doublesex and mab-3 related transcription factor 3)
- PROK2 (prokineticin 2)
- FAM111A (FAM111 trypsin like peptidase A)
- CCDC28B (coiled-coil domain containing 28B)
- DCAF17 (DDB1 and CUL4 associated factor 17)
- SPRY4 (sprouty RTK signaling antagonist 4)
- LAS1L (LAS1 like ribosome biogenesis factor)
- ZMYND15 (zinc finger MYND-type containing 15)
- PHF6 (PHD finger protein 6)
- MCM8 (minichromosome maintenance 8 homologous recombination repair factor)
- KISS1R (KISS1 receptor)
- LHX4 (LIM homeobox 4)
- SYCE1 (synaptonemal complex central element protein 1)
- TDRD9 (tudor domain containing 9)
- TBC1D20 (TBC1 domain family member 20)
- PROKR2 (prokineticin receptor 2)
- DNAJC19 (DnaJ heat shock protein family (Hsp40) member C19)
- ARX (aristaless related homeobox)
- MEIOB (meiosis specific with OB-fold)
- RSPO1 (R-spondin 1)
- CCDC141 (coiled-coil domain containing 141)
- KLHL10 (kelch like family member 10)
- NANOS1 (nanos C2HC-type zinc finger 1)
- FEZF1 (FEZ family zinc finger 1)
- SOHLH1 (spermatogenesis and oogenesis specific basic helix-loop-helix 1)
